# Speedy/RINGO cell cycle regulator family (SPDY)

Organism: Homo sapiens
Source: HGNC gene groups

References: PMID:15611625.

Members (25):
- SPDYE22P (speedy/RINGO cell cycle regulator family member E22, pseudogene)
- SPDYE8 (speedy/RINGO cell cycle regulator family member E8)
- SPDYE16 (speedy/RINGO cell cycle regulator family member E16)
- SPDYE2B (speedy/RINGO cell cycle regulator family member E2B)
- SPDYE21 (speedy/RINGO cell cycle regulator family member E21)
- SPDYE20P (speedy/RINGO cell cycle regulator family member E20, pseudogene)
- SPDYE13 (speedy/RINGO cell cycle regulator family member E13)
- SPDYE17 (speedy/RINGO cell cycle regulator family member E17)
- SPDYE15 (speedy/RINGO cell cycle regulator family member E15)
- SPDYE7P (speedy/RINGO cell cycle regulator family member E7, pseudogene)
- SPDYE3 (speedy/RINGO cell cycle regulator family member E3)
- SPDYE9 (speedy/RINGO cell cycle regulator family member E9)
- SPDYE5 (speedy/RINGO cell cycle regulator family member E5)
- SPDYE11 (speedy/RINGO cell cycle regulator family member E11)
- SPDYE14 (speedy/RINGO cell cycle regulator family member E14)
- SPDYE19P (speedy/RINGO cell cycle regulator family member E19, pseudogene)
- SPDYE6 (speedy/RINGO cell cycle regulator family member E6)
- SPDYE2 (speedy/RINGO cell cycle regulator family member E2)
- SPDYE4 (speedy/RINGO cell cycle regulator family member E4)
- SPDYE10 (speedy/RINGO cell cycle regulator family member E10)
- SPDYE1 (speedy/RINGO cell cycle regulator family member E1)
- SPDYA (speedy/RINGO cell cycle regulator family member A)
- SPDYC (speedy/RINGO cell cycle regulator family member C)
- SPDYE12 (speedy/RINGO cell cycle regulator family member E12)
- SPDYE18 (speedy/RINGO cell cycle regulator family member E18)

Identifier: HGNC group 756
